# i-cell

Organism: Homo sapiens
Source: Harmonizome dataset TISSUES Text-mining Tissue Protein Expression Evidence Scores
Set type: tissue
Association: protein-tissue associations from automated text-mining of biomedical literature
Measurement: association by text-mining

An abnormal fibroblast containing a large number of dark inclusions that fill the central part of the cytoplasm except for the juxtanuclear zone; seen in mucolipidosis II. (BRENDA Tissue and Enzyme Source Ontology, BTO_0000616)

Genes (94):
GNPTAB, TBCD, M6PR, GNPTG, GLB1, SORT1, DLG2, CEP104, SKAP2, CCK, CTSD, ARSA, ACP2, SVEP1, GM2A, GUSB, PSAP, HEXA, FFAR3, NEU3, ASAH1, CTSS, SMPD1, IGF2R, GBA1,
FFAR1, AGA, NANOS1, STC1, FUCA2, SLC17A5, IDS, ACP3, ARSD, CTSB, ARSL, HEXB, CTSH, QPRT, PGRMC1, ENGASE, PIWIL1, LAMP2, FAP, GPR119, CASR, GAA, FFAR2, FFAR4, GALC,
MGAT4C, HYAL1, CLCN5, CARM1, GALNS, GNB1, CD48, ETV1, CLTC, GCNT4, PAX5, ARSB, SCD, PREB, GCG, MCOLN1, GCNT1, GCNT2, HEXD, SST, CTSL, LAMP1, IGF2, SPAM1, PAX4,
IDUA, GAST, MIR221, AFF2, FZD1, PAX2, NTS, FXYD1, PTH, TNFRSF14, CD79B, CES1, TRAC, HSD3B1, TPI1, GZMA, THY1, CD2, L1CAM
